GAD Gene-Disease Associations
Organism: Homo sapiens
Source: Harmonizome
Gene-disease associations curated from genetic association studies

NF1, NF2 (gastrointestinal nerve sheath tumors; disease cluster belonging to disease group other (Genetic Association Database))
HLA-B (acquired immunodeficiency syndrome; hiv infections; spondylarthropathies; [x]human immunodeficiency virus disease; disease cluster belonging to disease group infection (Genetic Association Database))
MTHFR (abortion, habitual; hyperhomocysteinemia; thrombosis; disease cluster belonging to disease group reproduction (Genetic Association Database))
NOD2 (crohn disease; crohn's disease; osteoporosis; disease cluster belonging to disease group immune (Genetic Association Database))
DRD4 (schizophrenia; depressive disorder, major; bipolar disorder; delusional disorder; psychosis; disease cluster belonging to disease group psych (Genetic Association Database))
APOA1 (triglycerides; cholesterol, ldl; hyperlipidemia; disease cluster belonging to disease group metabolic (Genetic Association Database))
RET (carcinoma, medullary; lymphatic metastasis; medullary carcinoma; thyroid neoplasm; thyroid neoplasms; disease cluster belonging to disease group cancer (Genetic Association Database))
TYMS (childhood b-cell precursor acute lymphoblastic leukemia; disease cluster belonging to disease group cancer (Genetic Association Database))
CRHR1, MAPT (brain diseases; neurodegenerative diseases; supranuclear palsy, progressive; disease cluster belonging to disease group neurological (Genetic Association Database))
GGCX, NQO1, VKORC1 (apoplexy; atherosclerosis; stroke; disease cluster belonging to disease group cardiovascular (Genetic Association Database))
ITGA4 (graft-versus-host disease; bone marrow transplantation; disease cluster belonging to disease group immune (Genetic Association Database))
ABCB1, VEGFA (adenocarcinoma; cell transformation, neoplastic; colorectal neoplasms; disease cluster belonging to disease group cancer (Genetic Association Database))
BRCA1, BRCA2, TP53 (hodgkin disease; neoplasms, second primary; disease cluster belonging to disease group cancer (Genetic Association Database))
MT-TL1 (deafness; diabetes mellitus; hearing loss, sensorineural; insulin resistance; disease cluster belonging to disease group other (Genetic Association Database))
ABO (dna degradation, necrotic)
SLC6A4 (hypertension, portal; hypertension, pulmonary; liver diseases; disease cluster belonging to disease group cardiovascular (Genetic Association Database))
FUS (amyotrophic lateral sclerosis; frontotemporal dementia; parkinsonian disorders; disease cluster belonging to disease group neurological (Genetic Association Database))
TP53 (carcinoma, squamous cell; cervical intraepithelial neoplasia; cervical neoplasm; papillomavirus infections; squamous cell carcinoma; uterine cervical neoplasms; disease cluster belonging to disease group cancer (Genetic Association Database))
ESR1, ESR2 (apoplexy; coronary disease; coronary heart disease; stroke; venous thromboembolism; disease cluster belonging to disease group cardiovascular (Genetic Association Database))
AHSG (phosphate serum levels; disease cluster belonging to disease group other (Genetic Association Database))
EDN1, IL6, LEPR (obesity; sleep apnea, obstructive; disease cluster belonging to disease group metabolic (Genetic Association Database))
CTLA4 (autoimmune diseases; pancreatitis, chronic; recurrence; disease cluster belonging to disease group immune (Genetic Association Database))
MYC (lymphoma, large b-cell, diffuse; lymphoma, large-cell, diffuse; translocation, genetic; disease cluster belonging to disease group cancer (Genetic Association Database))
APOB (brain ischemia; genetic predisposition to disease; disease cluster belonging to disease group cardiovascular (Genetic Association Database))
LTC4S (aspirin-induced asthma; A type of asthma in which aspirin and other nonsteroidal anti-inflammatory drugs (NSAIDs) that inhibit cyclooxygen-ase 1 (COX-1) exacerbate bronchoconstriction. (Human Phenotype Ontology, HP_0012042))
TGFB1 (kidney failure; kidney; failure; renal insufficiency; disease cluster belonging to disease group renal (Genetic Association Database))
MT-TL1 (hearing loss, sensorineural; learning disorders; melas syndrome; migraine disorders; mitochondrial diseases; sensorineural hearing loss; disease cluster belonging to disease group unknown (Genetic Association Database))
HLA-A, HLA-B, HLA-DRB1, LTA (chlamydophila infections; coronary artery disease; disease cluster belonging to disease group infection (Genetic Association Database))
APOE, COL1A1, ESR1, ESR2, PRDM2, VDR (fractures, bone; osteoporosis; osteoporosis, postmenopausal; disease cluster belonging to disease group metabolic (Genetic Association Database))
TLR2 (nasal polyps; sinusitis; staphylococcal infections; disease cluster belonging to disease group unknown (Genetic Association Database))
